Organism: Homo sapiens
Source: ChEA3 tissue library, prostate
Content: genes co-expressed with the factor in samples of this tissue

Co-expressed genes (300):
UBN2, ZNF721, BRWD1, ZNF587B, BRAF, PHC3, SHPRH, ZNF451, USP34, TET2, INO80D, RALGAPA1, DPY19L3, ZNF708, LATS1, ZNF407, USF3, GK5, MKLN1, NHLRC2, SMG1, SCAF8, INTS6, XRN1, ZNF562,
SMAD2, TVP23C, SENP6, HOOK3, ZNF493, N4BP2L2, N4BP2, ARID1B, ZNF621, MPDZ, REV3L, AC092881.1, ZNF417, ATXN7, NF1, BLTP1, AVL9, MBD5, NFAT5, ZNF586, DDX17, ZNF33A, TNRC6B, ARID2, RGPD6,
GPATCH2L, TAB3, RC3H1, SCAF11, LRRTM2, PBOV1, RP11-274B21.1, AKAP11, SMAD4, CPLANE1, ZNF841, ERCC6L2, MPV17L, CRYBG3, MRTFB, PCM1, ATAD2B, GCC2, ZNF91, HELZ, KMT2C, LRP6, ZNF606, TXLNGY, TAS2R30,
ZDHHC21, GOLGB1, SETX, DNAJB14, NKTR, PPP1R9A, LNPEP, MGA, AFF4, NIPBL, ZNF33B, MED28, UTRN, B4GALNT2, RGPD5, SECISBP2, ZKSCAN8, ZNF587, REL, ZNF141, ZNF292, PTAR1, KANSL1L, ZBTB37, MDM4,
TIGD1, ZKSCAN1, RP11-393I2.2, CFLAR, ZNF780B, MYO9A, ZNF814, ZNF280D, ABI2, GRK3, NPIPB4, ZNF808, ALMS1, RP11-1023L17.1, ZBTB20, ZFX, RNF169, KRABD5, LPP, MLH3, ZNF551, PHACTR2, ZNF431, POU5F2, ATF7IP,
TRIP11, RALGAPB, CCDC125, RBM47, MON2, RP11-226E21.4, NFIB, FBXL20, PIKFYVE, MAP3K2, PAPPA, DMTF1, LONRF2, INVS, AFF1, ARIH1, RBM12B, USP45, ATXN3, RELCH, CENPC, PUS7L, ZNF782, EFCAB13, UTY,
ABCA5, AFG2A, ASH1L, VPS13C, BIRC6, NAPG, SPDYE16, BICRAL, MFSD1P1, CHD9, NOTCH2NLA, NUFIP2, ICE2, FAM241A, WDFY3, ANKRD36, ZNF776, PFN1P2, RP11-437B10.1, WDR27, RAB3IP, SLF2, ELF2, SON, EXOSC6,
COBLL1, RANBP2, ZNF37A, ERVW-1, ZSCAN30, ZNF571, RICTOR, AAK1, HSPD1P11, LHFPL5, KANSL1, PLEKHA5, ESCO1, ZNF233, ELK4, RP11-188C12.2, AGO3, LRRN3, HLA-DQA1, CC2D2A, ZNF207, RFX3, RP11-1264N5.1, KIAA0825, ZNF790,
DCAF16, ZNF667, ATXN7L1, ZNF577, TMEM106B, ZNF891, ZNF483, ZNF510, TYW5, CLASP2, SMG1P3, SECISBP2L, CCSER1, MSI2, SAR1B, CHD2, KMT2A, RP11-124L9.2, TLK1, ATM, SETD2, RORA, STAG3, AKR1B15, DENND11,
PIAS2, SPG11, CRLF3, PRSS48, SMG1P1, ZNF529, CARINH, OTULIN, ZFP14, MYSM1, ZNF264, BPTF, PSMD10P1, ARHGAP12, MCM9, FGF13, ZFYVE16, BAZ2B, ARL17B, ZNF528, ENOSF1, FRYL, RP11-347C12.1, ZNF418, NOPCHAP1,
NFX1, ZNF43, ZNF875, GPR22, NEDD4, AASS, ALG13, SLMAP, LRP2BP, SPDYA, EP300, SCAI, GOLGA4, FSIP2, NR2C2, SPATA31G1, ZNF470, HNRNPH1, CDK12, CCDC186, ZNF26, BRWD3, LUC7L2, NME9, COA1,
GPR18, DENND4C, AC073333.1, ZNF780A, PIGFP2, TSHZ2, FBXL4, ATXN2, ZNF559-ZNF177, RUFY3, SNX13, GOLGA2P5, TTC3, ZNF235, SLX4IP, AC009060.1, ATG2B, PRR14L, DYRK1A, UBXN7, ATP9B, PHF3, ZBED6, DNAJC10, DMXL1

Transcription factor: ZNF507 (zinc finger protein 507)
